type I site-specific deoxyribonuclease activity
Escherichia coli K-12, Gene Ontology annotations

Catalysis of the endonucleolytic cleavage of DNA to give random double-stranded fragments with terminal 5' or 3' protrusions, driven by ATP hydrolysis. Cleavage is dependent on the presence in the DNA of a specific recognition site. Cleavage may occur hundreds or thousands of base pairs away from the recognition site due to translocation of DNA.

Identifier: GO:0009035
Synonyms: type I restriction enzyme activity
Parent terms: is a DNA translocase activity; is a restriction endodeoxyribonuclease activity; is a DNA endonuclease activity, producing 5'-phosphomonoesters
Aspect: molecular function
Evidence codes: EXP inferred from experiment; IDA direct assay; IEA electronic annotation

Genes annotated directly (1):
- hsdR (type I restriction enzyme EcoKI endonuclease subunit): enables, EXP PMID:4868368; IEA

Complexes and other annotated entities (1):
- Type I restriction-modification EcoKI complex: enables, IDA PMID:9033396
